# FLP

Organism: Caenorhabditis elegans
Source: WormBase anatomy annotations
Further genes annotated only to more specific terms: 411

Neuron class of two neurons, which have ciliated endings situated immediately dorsal to the lateral inner labial sensilla in the head but have no associated sheath or socket cells; they have flattened processes in this region of the cilium.

Genes expressed here (2):
- AH9.3 (uncharacterized protein): enriched, WBPaper00040420; WBPaper00061340
- ugt-50 (Putative UDP-glucuronosyltransferase ugt-50;UDP-glucuronosyltransferase;glucuronosyltransferase): enriched, WBPaper00061340; WBPaper00061651

Genes expressed here: enriched, WBPaper00040420 (269):
abf-5, abhd-3.1, acp-5, acr-24, alr-1, arrd-18, asic-1, asp-9, atic-1, B0198.2, B0336.7, B0507.3, btbd-10, C01G10.10, C01H6.3, C03A3.3, C05G5.3, C17F4.2, C17G10.7, C25E10.8, C31H2.4, C34F11.2, C34F11.8, C49A9.5, C49F8.1,
C50H2.5, C53C11.1, C53C11.2, cah-1, cas-2, ccch-1, ccdc-149, cest-6, chp-1, clec-181, cnnm-1, col-129, col-44, cpar-1, cpn-4, cpx-1, crn-6, cutl-26, cysl-1, cyts-1, D1044.1, daf-41, DH11.5, dhcr-7, dhhc-1,
dmsr-6, dnj-24, dod-21, dop-2, dpf-2, drn-1, E01G6.2, ebp-2, enu-3.1, F01D4.3, F01F1.14, F07C3.3, F09D12.2, F09F9.1, F09G8.5, F10A3.11, F10A3.12, F13B12.3, F14D7.1, F14F7.5, F14H12.3, F15D4.4, F16F9.4, F18A11.5, F20B6.4,
F22B5.5, F22B5.6, F32B5.2, F32D1.7, F35A5.8, F35E2.3, F36G3.1, F37C12.14, F38B6.2, F40F8.1, F42A9.9, F46G10.2, F47B10.8, F56A11.4, F56A8.8, F56F10.2, F59A3.7, F59F5.5, F59G1.4, fat-1, fbxa-105, fbxa-211, flp-13, frpr-12, frpr-7,
fut-1, gab-1, gbh-1, gcy-33, gcy-35, glb-18, glb-25, glb-29, glr-2, glr-8, gly-12, gnrr-6, gpa-16, gpla-1, grl-23, H03G16.1, H06I04.6, H09F14.1, hpo-30, hsp-12.6, hsp-17, idpb-4, idpp-16, jkk-1, K01A6.4,
K07A1.1, K07A1.13, K08C9.5, K08D9.4, K08H2.4, K11C4.1, K11H12.9, kel-1, kqt-1, lgc-37, lgc-40, lir-3, M01F1.4, M01G12.14, M03B6.1, M04F3.2, M04G7.1, math-40, mbl-1, mec-1, mec-12, mec-14, mec-17, mec-18, mec-19,
mec-2, mec-4, mec-8, mec-9, mgl-2, mlt-2, msp-113, msp-45, msp-51, msp-55, msp-57, msp-79, msrp-7, mtd-1, mtl-1, ncs-7, ncx-4, ndx-1, nhl-3, nhr-166, nhr-175, nlp-13, nlp-14, nlp-69, nlp-90,
nmur-2, npr-12, npr-32, npr-34, npr-37, npr-45, npr-7, nrx-1, nspg-5, nssp-74, nssp-76, phat-6, phat-7, pifk-1B, poml-1, ptl-1, pxl-1, R07B7.6, R107.2, rap-2, rap-3, rgs-2, sfxn-1.3, snn-1, soc-3,
sod-5, spe-5, spi-2, spp-12, srab-4, srb-17, srd-3, sre-4, srh-213, sri-18, srlf-30, sro-1, srx-104, srx-107, srx-123, srx-59, sshk-1, ssr-2, str-116, str-135, T04C9.1, T05A10.6, T05B9.2, T07F12.4, T08G2.2,
T13H5.1, T14B4.8, T14G11.1, T22B2.3, T22E5.6, T22G5.3, T23F11.4, T26C11.4, tag-89, tbc-16, tbcb-1, tbx-37, tnc-2, tram-1, ttr-23, twk-3, txdc-9, ubc-22, ubc-3, uda-1, ugt-43, unc-24, unc-64, unc-9, W02D7.8,
W05H12.2, W05H7.1, wbp-11, Y110A2AL.10, Y17D7B.3, Y40C7B.4, Y44A6D.6, Y51H7C.3, Y54E2A.10, Y57A10C.8, Y59E9AR.7, Y69E1A.8, Y71F9AL.10, Y71H2AM.20, Y73F8A.20, ZK1067.3, ZK353.4, ZK666.8, ZK742.3

Genes expressed here: enriched, WBPaper00040420; WBPaper00061651 (17):
mec-10, mec-3, des-2, ric-4, cpna-4, snt-6, flp-4, lgc-12, F01D5.8, mec-7, deg-3, F30F8.5, acp-2, E02A10.3, egl-23, M01H9.4, flp-6

Genes expressed here: enriched, WBPaper00061340 (297):
sto-1, fbxb-18, crim-1, F22E5.20, T25E12.6, igcm-3, T23C6.4, cdt-1, C06E1.1, zyg-1, smrn-1, hmg-1.1, T27A1.2, fbxc-18, fbxc-19, cdk-4, Y47G6A.31, cyb-3, tpxl-1, fbxb-44, Y17D7C.6, pold-2, F19B10.1, rig-5, klp-19,
Y23H5A.2, tbb-4, Y46G5A.8, E02C12.11, ztf-11, sptf-1, Y41D4A.3, top-2, sox-2, apr-1, lelo-3, fbxb-10, ceh-32, zen-4, enee-1, let-418, ZK930.6, cpf-1, duxl-1, rif-1.1, vab-3, pri-2, cye-1, clc-31, ncam-1,
sdz-14, cyd-1, lin-53, fbxb-102, tofu-6, cec-5, mis-12, ccb-2, dyf-7, cutl-20, lin-35, C04A11.2, toe-2, mes-4, atz-1, skr-19, thk-1, unc-39, sws-1, wapl-1, bub-3, hil-3, citk-1, rab-10, fbxb-41,
aqp-6, Y64G10A.7, ced-4, agr-1, ced-11, ral-1, scc-1, ung-1, F44F1.6, F54E7.9, hlh-3, brd-1, K03H1.7, swsn-9, tba-6, csc-1, gmn-1, C40A11.4, ctf-8, div-1, F33H2.3, Y51H7C.15, T16A1.10, erh-2, C06E7.4,
C02B10.3, smc-4, spd-2, Y94H6A.3, psf-3, C24H12.1, lin-32, lipl-7, M01B12.4, rsa-1, Y69A2AR.28, air-2, cec-8, ZK1248.19, C36B1.14, fbxb-70, C03D6.9, sas-5, Y47D3A.1, chaf-1, ast-1, sap-49, bmk-1, ins-3, pup-2,
C43D7.8, elof-1, unc-61, C09G4.4, plk-1, mcm-4, F54D5.5, F48E3.6, sld-5, fbxb-37, ska-3, kbp-1, her-1, F45E4.6, riok-1, C27A7.5, npp-16, cutl-29, igcm-4, lin-17, frm-2, rfc-4, fbxb-66, mzt-1, skr-21,
Y51H4A.1, spdl-1, citk-2, rabr-1, F58F9.1, C08F1.6, hmg-6, R04A9.7, htz-1, hcp-4, knl-2, fbxb-105, him-10, M03B6.4, fbxl-2, fbxb-111, sdz-10, C05G5.5, T14F9.2, ify-1, ttc-5, C39E9.12, F19G12.3, smu-2, F53H1.4,
aspm-1, Y45G5AM.7, W04A8.1, ins-2, ect-2, orc-1, mcm-7, Y17G9B.2, wee-1.3, frm-4, arrd-1, ndc-80, Y37E3.30, ceh-43, nssp-75, coel-1, smc-3, rba-1, Y27F2A.8, unc-86, gogo-1, clec-113, kbp-2, rfc-3, snr-3,
dex-1, Y71F9AL.6, asp-4, fzy-1, fbxb-100, hil-2, rnr-1, mab-20, col-111, F19G12.1, lron-11, C50F4.6, hcp-2, sdz-9, fbxb-54, C08F1.10, unc-84, pcn-1, knl-3, bath-38, F49B2.9, M01D1.12, ced-8, epg-8, hrpa-1,
clec-266, cdh-12, rsa-2, K02B12.2, T05H4.11, fbxb-8, let-504, mix-1, cks-1, hcp-6, hcp-1, ham-1, kle-2, Y75B8A.18, shc-2, cya-1, pif-1, mel-28, sem-5, fbxb-65, ctf-18, C46C11.4, swsn-4, hmg-1.2, C16B8.4,
cdl-1, mom-5, nssp-59, gcna-1, fbxb-45, C39B5.2, capg-2, pri-1, ceh-8, T04H1.5, fbxb-43, cav-1, gfi-3, hst-2, C24H12.2, mdss-1, T04D1.2, bub-1, cdk-1, cdc-25.2, M110.9, air-1, ceh-31, ces-2, his-24,
skpt-1, sgo-1, hcp-3, F26F4.8, set-1, lem-3, cyb-1, Y71F9AL.7, orc-3, cht-1, pola-1, F21D9.11, sas-7, jbts-14, kvs-2, tost-1, E01G4.5, tag-342, sdz-4, F40G9.6, fbxb-42, nop-1

Genes expressed here: enriched, WBPaper00061651 (84):
R06C1.4, sup-1, F15G9.1, hmbx-1, F19C7.8, cpg-23, R05H11.2, F46B6.2, ben-1, T10G3.8, linc-11, linc-25, act-4, Y71H2AR.2, linc-40, kpc-1, F36H9.7, his-41, T25B9.5, hum-2, F17H10.2, msa-1, tba-1, ndk-1, C44B11.6,
kcnl-4, Y82E9BL.18, valv-1, srlf-27, chdp-1, cal-4, nlp-66, gst-5, F54G2.1, cmd-1, pmpl-1, unc-13, flp-5, clp-1, ZK673.12, cah-3, K03H9.3, odr-2, unc-69, nlp-47, nssp-44, lec-2, C01G5.25, T19C3.3, cas-1,
erm-1, del-1, dma-1, F43C9.2, nssp-65, K09E2.1, Y17D7B.7, kcnl-1, unc-43, tpan-1, C03A3.1, Y48G10A.6, nlp-50, tppp-1, linc-24, ZC449.8, his-37, egl-46, tbb-2, npr-26, F07H5.3, linc-19, ncs-2, pcbd-1, nlp-101,
kin-1, F46H5.3, unc-115, zig-1, B0379.1, hot-4, mig-10, cex-2, ubh-1

Identifier: WBbt:0006828
Parent terms: is a ciliated neuron; is a mechanosensory neuron
Child terms with annotated genes: FLPR (356); FLPL (515)
